URAT1 inhibitor 8
Homo sapiens, Probes & Drugs

Targets (7):
- CYP2C19 (cytochrome P450 family 2 subfamily C member 19): biochemical pActivity 4.76
- CYP2C8 (cytochrome P450 family 2 subfamily C member 8): biochemical pActivity 5.0
- CYP2C9 (cytochrome P450 family 2 subfamily C member 9): biochemical pActivity 5.7
- SLC22A11 (solute carrier family 22 member 11): biochemical pActivity 4.82
- SLC22A12 (solute carrier family 22 member 12): biochemical pActivity 9.0; cellular pActivity 9.0
- SLC22A6 (solute carrier family 22 member 6): biochemical pActivity 4.84
- SLC22A8 (solute carrier family 22 member 8): biochemical pActivity 6.3
